Organism: Rattus norvegicus
Source: Rat Genome Database disease ontology annotations
Evidence codes: IDA direct assay; IEP expression pattern; IMP mutant phenotype; ISO sequence orthology

Genes annotated directly (173):
- Il17c: treatment, IEP PMID:32916233
- Fadd: treatment, IEP PMID:24122010
- Irak3: ISO PMID:21577093
- Trpv1 (transient receptor potential cation channel, subfamily V, member 1): treatment, ISO PMID:32388008
- Pfkfb3: ISO PMID:31167111
- Ephx1: ISO from CTD PMID:26840748
- Cxcl6: IMP PMID:7814607; ISO PMID:15557650
- Bcl2: IEP PMID:20663300 | treatment, IEP PMID:22360954; IEP PMID:22455798
- Tff2: ISO from CTD PMID:19880587
- Serpine1: IEP PMID:10745022 | treatment, IDA PMID:18182560; IDA PMID:25934465
- Nlrp3: ISO from CTD PMID:33012731
- Fga: IEP PMID:22804886
- Ins2: treatment, ISO PMID:16143347
- Sftpa1: ISO PMID:8569184
- Tns1: ISO PMID:22447970
- Egfr: ISO PMID:20935109
- Itgb2: IMP PMID:1374449
- Cyp1a1: IEP PMID:16882535; ISO PMID:18367723
- Scnn1a: IEP PMID:19150416; IEP PMID:23061076 | treatment, IEP PMID:24938646
- Tff1: ISO from CTD PMID:19880587
- Mir330: IEP PMID:24806323
- Hspa12b: ISO from CTD PMID:38901789
- Mir155: IMP PMID:27371731; ISO PMID:27371731 | treatment, ISO PMID:28125526; ISO PMID:30220274; ISO PMID:31949845
- Vcam1: treatment, IEP PMID:22360954; IEP PMID:22455798; IEP PMID:31693211
- Ngf: ISO PMID:17673270
- Adar: treatment, IMP PMID:18520702
- Foxa1: IEP PMID:19649697
- Nfe2l2: ISO from CTD PMID:24812154
- Nqo1: treatment, IDA PMID:28065220; IEP PMID:24669282
- Nppa: ISO PMID:23422200
- Aqp5 (aquaporin 5): IEP PMID:24806323
- Fcgr2a: IMP PMID:19106808
- Pawr: IEP PMID:17136598
- Hnrnpc: ISO PMID:19029002
- Casp3: ISO from CTD PMID:32062619 | treatment, IEP PMID:29755641
- Timp2: severity, IMP PMID:10092827
- Tlr2: treatment, IEP PMID:22982561; IEP PMID:23428646; IEP PMID:25224460; 3 more
- Prdm1: ISO from CTD PMID:33109608
- Mir223: severity, ISO PMID:28931657 | treatment, IEP PMID:32226458
- Mfn1: IEP PMID:25560372
- Cxcl1: ISO PMID:10069420
- Casp12: treatment, IEP PMID:30465396
- Gzmb: ISO PMID:20018616
- C3 (complement C3): treatment, IEP PMID:22763771
- Prkaa1: ISO PMID:21595935
- Alox15: ISO PMID:19752233
- Cysltr1: treatment, ISO PMID:27703200
- Pik3cg: ISO PMID:11714830; ISO PMID:22198681
- Tac1: ISO PMID:19797759
- Jak3: ISO PMID:22359619
- Procr: treatment, IEP PMID:20095324
- Crlf2: ameliorates, ISO PMID:26617780
- Vegfa: IEP PMID:21528367; ISO from CTD PMID:39233289
- Pla2g2a: severity, IEP PMID:19235614
- Irak4: treatment, ISO PMID:28363843; ISO PMID:36076574
- Mir96: IEP PMID:24806323
- Acvr1: ISO from CTD PMID:21297076
- Hmgb1: treatment, IEP PMID:19766246; IEP PMID:23874764; IEP PMID:30465396
- Alb: IDA PMID:22592748
- Got1: IEP PMID:25581610
- Itgam: treatment, IEP PMID:16096539; IMP PMID:1347308
- Il4: treatment, IEP PMID:24681349
- Il12b: treatment, IEP PMID:31693211
- Apoa1: ISO from CTD PMID:20972769
- Mt1a: ISO from CTD PMID:16166738
- Elane: IEP PMID:18283562 | treatment, IMP PMID:15257085; IMP PMID:17203197
- Tnf: IEP PMID:19106808; IEP PMID:21767135; ISO PMID:30412745; 1 more | treatment, IEP PMID:11129814; IEP PMID:31693211
- Ly96: treatment, IDA PMID:27118147; IDA PMID:31693211; IMP PMID:23428646
- Pgf: ISO from CTD PMID:39233289
- Usp18: ISO from CTD PMID:33930521
- Ddit3: treatment, IEP PMID:30465396
- Il2: IEP PMID:21767135
- Il18: treatment, IEP PMID:24223666
- Fcgr2b: treatment, IMP PMID:19106808
- Mylk: ISO PMID:16399953; ISO from CTD PMID:19374788
- Il17a: ISO from CTD PMID:28600744 | treatment, IEP PMID:24548428; IEP PMID:32916233
- Kdr: IEP PMID:21528367
- Parp1: ISO PMID:16127429
- Pparg: IEP PMID:16083301; ISO from CTD PMID:21153920
- Mir21: IEP PMID:30542412
- Tslp (thymic stromal lymphopoietin): treatment, ISO PMID:26617780
- Adra2a: IEP PMID:21542970
- Ido1: treatment, ISO PMID:25278421
- Tacr1: ISO PMID:18523300
- Ccl4: IEP PMID:21767135; IMP PMID:10679105; ISO PMID:21906407
- Il10 (interleukin 10): IEP PMID:23801594; ISO PMID:30412745 | treatment, IDA PMID:23902576
- Ace: treatment, ISO PMID:29990483
- Mill1: treatment, IEP PMID:22360954; IEP PMID:22455798
- Il1b: IDA PMID:22982561; IEP PMID:20663306; IEP PMID:21767135; 3 more | treatment, IEP PMID:22360954; IEP PMID:31693211; IEP PMID:9933740
- Ptgdr2: ameliorates, ISO PMID:30951719
- Opa1: IEP PMID:25560372
- Cxcr2 (C-X-C motif chemokine receptor 2): treatment, ISO PMID:17014919
- Mpo: ISO PMID:22092133
- Ccr1: ISO PMID:17312463
- Sirt2: ISO from CTD PMID:32063085
- Ascl1: ISO from CTD PMID:20554700
- Ptgs2: IEP PMID:19567182; ISO PMID:20926798
- F3: IEP PMID:21964405
- Scnn1g: IEP PMID:19150416 | treatment, IEP PMID:23061076
- Sele: treatment, IEP PMID:22360954; IEP PMID:22455798
- Aff4: treatment, IEP PMID:31466050
- Pak1 (p21 (RAC1) activated kinase 1): IDA PMID:23546543
- Tlr4: IEP PMID:19567182 | treatment, IDA PMID:27118147; IDA PMID:31693211; IEP PMID:22982561; 3 more
- Sftpb: treatment, IEP PMID:22295533
- Cat: ISO from CTD PMID:15612528
- Cxcl2: IEP PMID:19106808; ISO PMID:10069420; ISO PMID:15557650; 1 more
- Il4i1: ISO from CTD PMID:36537648
- Bax: IEP PMID:20663300
- Slpi: severity, IMP PMID:10092827 | treatment, IEP PMID:25466948
- Thbd: ISO PMID:19342415; ISO PMID:19536047 | treatment, IEP PMID:20095324
- Mt2: ISO from CTD PMID:16166738
- Faslg: ISO from CTD PMID:11778176
- Cav1: treatment, IEP PMID:24919947
- P2ry12: IMP PMID:21841533
- Tgfb1: ISO from CTD PMID:16100012 | treatment, ISO PMID:25278421
- Fcgr1a: IMP PMID:19106808
- Nod2 (nucleotide-binding oligomerization domain containing 2): treatment, IDA PMID:22575870
- Proc: treatment, ISO PMID:16553944; ISO PMID:18367148
- Ace2: ISO PMID:25391767; ISO from CTD PMID:27302421 | severity, ISO PMID:16001071 | treatment, ISO PMID:16001071; ISO PMID:29990483
- Trem1: ameliorates, IDA PMID:26832696 | exacerbates, IMP PMID:26832696
- Pecam1: IDA PMID:22592748
- Il1rn: IEP PMID:15970097; IMP PMID:8613550
- Scgb1a1: IEP PMID:18420837; ISO PMID:16226776
- Akt1: severity, ISO PMID:23904165
- Ifng: IEP PMID:21767135
- Il13 (interleukin 13): IEP PMID:15461830
- Serping1: treatment, ISO PMID:11685347
- Edn1: ISO from CTD PMID:16625121
- Mmp9: IEP PMID:23040778
- Mfn2: IEP PMID:25560372
- Vip: IDA PMID:20441697; ISO from CTD PMID:8643465
- Serpinc1 (serpin family C member 1): treatment, ISO PMID:17940748
- mt-Co2: treatment, IEP PMID:31693211
- Txn1: ISO from CTD PMID:16298680
- Zc3h12a: severity, ISO PMID:23422584
- Gsr: IEP PMID:7896613
- Hmgcr: ISO PMID:16922808
- Fas: ISO from CTD PMID:11778176
- Icam1: ISO from CTD PMID:17973899 | treatment, IEP PMID:20569121; IEP PMID:31693211
- Ackr1: ISO PMID:38937456 | disease progression, ISO PMID:22207676
- Casp8 (caspase 8): treatment, IEP PMID:29755641
- Ern1: treatment, IEP PMID:30465396
- Lpcat1: treatment, ISO PMID:25319916
- Myd88: ISO from CTD PMID:38735591
- Adipoq: ISO PMID:22156343 | treatment, ISO PMID:23522481
- Flt1: IMP PMID:21528367
- Ltb4r2: severity, ISO PMID:27703200
- Akap12 (A-kinase anchoring protein 12): IEP PMID:23912647
- Ccl2: IEP PMID:21767135
- F2: IDA PMID:22804886
- Sftpd: ISO from CTD PMID:30060251
- Il17f: treatment, IEP PMID:24548428; IEP PMID:32916233
- Plau: IDA PMID:21473829 | treatment, IDA PMID:23324284
- Gja1: treatment, IEP PMID:23576849
- Hspa5: treatment, IEP PMID:30465396
- Mmp7: IEP PMID:21567117
- Il6: IEP PMID:19995278; ISO from CTD PMID:32062619 | treatment, IEP PMID:22360954; IEP PMID:31693211
- Selp: treatment, IEP PMID:22360954; IEP PMID:22455798
- Xdh: treatment, IEP PMID:9655743
- Gpnmb: ISO from CTD PMID:38166464
- Tnfaip6: ISO from CTD PMID:26313688
- Mir99b: ISO from CTD PMID:33109608
- Trpa1: treatment, ISO PMID:32388008
- Scnn1b: IEP PMID:19150416 | treatment, IEP PMID:23061076
- Il1rl1 (interleukin 1 receptor-like 1): ISO from CTD PMID:21352201; ISO PMID:21352201
- Hmox1: IMP PMID:20850789 | treatment, IEP PMID:20360627
- Mmp2: IEP PMID:23040778
- Nos2: IEP PMID:12773330; IMP PMID:16882535; ISO PMID:12972406; 2 more | treatment, IEP PMID:31693211; IEP PMID:9933740
- Cyp2b1: IEP PMID:16882535
- Cd36 (CD36 molecule): ISO PMID:18483551
- Ager: IEP PMID:23576805
- Ephx2: IDA PMID:22051199
- Il22: ISO PMID:20498020

Shown not to apply (2):
- Tnf : no association, ISO PMID:30412745
- Il10 : no association, ISO PMID:30412745

Disease: Acute Lung Injury
A condition of lung damage that is characterized by bilateral pulmonary infiltrates (PULMONARY EDEMA) rich in NEUTROPHILS, and in the absence of clinical HEART FAILURE. This can represent a spectrum of pulmonary lesions, endothelial and epithelial, due to numerous factors (physical, chemical, or biological).
Identifier: DOID:9004610
Synonyms: Acute Lung Injuries
Parent terms: is a Lung Injury
